GO term: acetylcholine catabolic process in synaptic cleft
Species: Homo sapiens
Database: Gene Ontology annotations
Description: The chemical reactions and pathways resulting in the breakdown of acetylcholine that occurs in the synaptic cleft during synaptic transmission.
Identifier: GO:0001507
Synonyms: acetylcholine breakdown in synaptic cleft; acetylcholine degradation in synaptic cleft
Parent terms: is a acetylcholine catabolic process; part of synaptic transmission, cholinergic
Aspect: biological process
Evidence codes: NAS non-traceable author statement; TAS traceable author statement

Genes annotated directly (2):
- ACHE (acetylcholinesterase (Yt blood group)): involved in, NAS PMID:1517212
- COLQ (collagen like tail subunit of asymmetric acetylcholinesterase): involved in, TAS PMID:9689136
